Disease: congenital nonspherocytic hemolytic anemia
Species: Danio rerio
Database: Alliance of Genome Resources disease annotations
Description: Any one of a group of congenital hemolytic anemias in which there is no abnormal hemoglobin or spherocytosis and in which there is a defect of glycolysis in the erythrocyte. Common causes include deficiencies in GLUCOSE-6-PHOSPHATE ISOMERASE; PYRUVATE KINASE; and GLUCOSE-6-PHOSPHATE DEHYDROGENASE.
Identifier: DOID:2861
Synonyms: chronic nonspherocytic hemolytic anemia; CNSHA; congenital nonspherocytic hemolytic anaemia; hereditary nonspherocytic hemolytic anaemia; hereditary nonspherocytic hemolytic anemia; HNSHA
Parent terms: is a congenital hemolytic anemia
Child terms with annotated genes: triosephosphate isomerase deficiency (2); congenital nonspherocytic hemolytic anemia 1 (1); congenital nonspherocytic hemolytic anemia 3 (1); congenital nonspherocytic hemolytic anemia 4 (2); congenital nonspherocytic hemolytic anemia 5 (1); congenital nonspherocytic hemolytic anemia 8 (1); congenital nonspherocytic hemolytic anemia 9 (2); congenital nonspherocytic hemolytic anemia 10 (1); congenital nonspherocytic hemolytic anemia 2 (1); Heinz body anemia (7); congenital nonspherocytic hemolytic anemia 7 (1); congenital nonspherocytic hemolytic anemia 6 (1); favism (1)
Evidence codes: IEA electronic annotation

Associated genes (6):
- ak1 (adenylate kinase 1): implicated via orthology, IEA based on AK1 (Hsa)
- g6pd (glucose-6-phosphate dehydrogenase): implicated via orthology, IEA based on G6PD (Hsa), ZWF1 (Sce)
- gpia (glucose-6-phosphate isomerase a): implicated via orthology, IEA based on GPI (Hsa), Gpi1 (Mmu)
- gpib (glucose-6-phosphate isomerase b): implicated via orthology, IEA based on GPI (Hsa), Gpi1 (Mmu)
- hk1 (hexokinase 1): implicated via orthology, IEA based on HK1 (Hsa)
- pklr (pyruvate kinase L/R): implicated via orthology, IEA based on PKLR (Hsa)

Further genes annotated to more specific terms (14):
gata1a, gata1b, gclc, gsr, gss, hbaa1, hbaa2, hbae1.1, hbae4, hbba1.2, hbba2, nt5c3a, tpi1a, tpi1b
